Organism: Homo sapiens
Source: ChEA3 tissue library, lymphatic
Content: genes co-expressed with the factor in samples of this tissue

Co-expressed genes (300):
ZNF765, SPDYE5, RP11-10O17.1, ARK2N, GTF2IP7, DET1, LINC01347, ZNF345, HLA-L, LRRC37B, GTF2IP12, TIMM23B, UBOX5, ZNF28, ZNF383, TMF1, GANC, SPDYE1, TRIM17, PIGL, RP11-33B1.1, RP11-58E21.1, LASP1NB, RBM12B, RBM4B,
TAC4, ZNF525, RP11-646I6.3, FBXO24, LRRC37A17P, RP11-345P4.6, RP11-1023L17.1, ZNF785, CREB1, MTERF1, RP11-252A24.2, ZNF813, ZNF519, ZC3H6, WHAMMP3, RP11-384K6.6, PA2G4P4, GUSBP2, RNF32, CSNK1G1, CCDC32, GHRL, ZNF550, MOCS3, STK4,
HEATR4, ZNF605, TMEM161B, ZNF718, SMG1P6, ZNF891, ZNF845, GPATCH2L, ZNF468, ZC3H10, LINC00680, PARGP1, WDR89, KIF27, ERCC4, AP000304.12, RP11-274B21.13, FDPSP7, MCPH1, SMIM8, PDXDC2P, LRRC37A, PUS7L, LCORL, RRN3P3,
SUGT1P2, ZNF154, EFCAB11, ZNF417, MRLN, TET1, RP11-484L7.1, TPTE2P2, DIS3L2, ZNF529, RP5-1063M23.3, ZNF808, POLR1HASP, ANKRD36C, ZNF286B, ZNF141, MYOM3, LRRC37A6P, DNASE1, RRN3P2, STXBP4, ZC3H12B, KIAA2012, RP1-283E3.4, ZNF773,
CCDC148, RP11-15H20.8, USP3, DLEU1, SGO1, ZSCAN32, BMS1P2, XKR4, NBPF11, STARD5, MRPS31P5, RP1-274L7.4, CH17-472G23.2, CCDC200, SUGT1P3, FRG1HP, L3MBTL1, STPG4, RP11-100G15.12, ULK4, SMG1P2, DCP1A, TMEM191C, ORC3, ZNF969P,
ZBTB35, CHST12, BEND3P1, STAM, PFN1P8, FER1L5, THUMPD3, SCLY, ZNF761, ZNF19, C2orf92, NBPF12, PRR4, SLC44A3-AS1, ZNF778, SPDYE15, SNUPN, ZNF137P, KCNJ13, RCAN3, WASHC2EP, GUSBP1, SDHAP1, EDRF1, RP11-274B21.2,
RP11-894J14.5, ADCY10P1, CHRNA5, RP11-27I1.4, UBE2Q2P2, PARG, DMAC2L, MED6, YLPM1, CTD-2311M21.2, INO80D, NCBP3, LRIG2, RP11-480I12.9, BMS1P4, NKAPP1, PIGBOS1, HMBOX1, CASP8AP2, OBI1, RP11-146B14.1, KAT6B, SPDYE2B, SHQ1, CALCB,
DNAJB13, SLC25A51, VMA12, SCAND2P, UBE2Q2P1, HERC2P4, CHFR, SLC71A3P, SUZ12P1, TM4SF19, LRRC37BP1, CH17-472G23.4, RPL23AP53, MRPS31P4, CEP152, RP11-1277A3.2, GCC2, VPS52, RPS10P16, ZNF566, ACYP2, RP11-177B4.1, KPNA6, TULP4, BMS1P1,
GAPDHS, NOL12, ZFP90, CDK12, AC130709.1, CTD-3105H18.18, ERVK3-1, EEF1DP2, PKD2L2, SPDYE18, AC006116.20, RP11-453E17.3, BANP, USP10, RP11-458D21.5, FOXN3, ZNF596, RP11-401E9.3, PRPF18, ENPP7P4, FBXW8, EIF4ENIF1, TEX21P, ZNF518A, LCOR,
TRGV2, AC005154.7, RP11-206L10.8, GNRHR, KRT8P33, EXO5, IQCC, XX-CR54.1, ZFY, RP11-849H4.2, RP3-465N24.5, ZKSCAN7, DCUN1D2, AC024560.3, RP11-495P10.10, ALG1L2, AGAP5, ERICH6, RP11-128B16.5, CWF19L1, LA16C-306E5.2, AC093642.5, CROCCP2, BMS1P7, DIS3L,
CHTOP, RIOX1, THTPA, NBPF1, TTBK2, ANKRD20A5P, OSGEPL1, RP11-106M3.2, CTD-2568A17.1, SLCO5A1, PRIM2, RP11-343C2.9, ANOS2P, PFN1P4, TAF1, RP11-353N4.5, SERGEF, RP11-504P24.3, IPO5P1, CD99P1, ENPP7P1, EAF1, NBPF5P, WASHC2FP, GOLGA8M,
AKAP13, API5, DEFB109B, AC092835.2, METTL17, MEAK7, CH17-270A2.2, BEND3P3, RP11-686G8.1, RP11-885B4.2, ZNF816, PDPK2P, MMP24, SLX4, CCDC150P1, ZNF839, MIPEPP3, CCDC180, RPL7P42, RFX4, RP11-119D9.4, CROCCP3, ARMH4, RP11-574K11.31, JRK

Transcription factor: ZNF701 (zinc finger protein 701)
